Organism: Danio rerio
Source: Alliance of Genome Resources disease annotations
Evidence codes: IEA electronic annotation

Associated genes (3):
- cfh (complement factor H): implicated via orthology, IEA based on CFH (Hsa)
- cfhl1 (complement factor H like 1): implicated via orthology, IEA based on CFH (Hsa)
- cfhl2 (complement factor H like 2): implicated via orthology, IEA based on CFH (Hsa)

Disease: basal laminar drusen
A retinal drusen characterized by yellow-white deposits (drusen) that accumulate beneath the retinal pigment epithelium on Bruch membrane and that has material basis in mutations in the CFH gene on chromosome 1q31.3.
Identifier: DOID:0060746
Synonyms: cuticular drusen; drusen of Bruch membrane; grouped drusen, early adult-onset
Parent terms: is a monogenic disease; is a retinal drusen; is a Hereditary Eye Diseases
